# Mouse Motor Cortex-cross-species cluster-Layer 5 Glutamatergic Neuron, Intratelencephalon-Projecting 3

Organism: Mus musculus
Source: Enrichr library Azimuth 2023
Set type: marker genes of a cell type
Resource: https://azimuth.hubmapconsortium.org/

Genes (9):
Tshz2 GM26883 Nxph1 Wls Gm28905 Slit1 Gpc6 Tox Col12a1
